Organism: Rattus norvegicus
Source: Rat Genome Database disease ontology annotations
Evidence codes: ISO sequence orthology

Genes annotated directly (1):
- Trpv3 (transient receptor potential cation channel, subfamily V, member 3): ISO from ClinVar PMID:25741868

Further genes annotated to more specific terms (1):
Krt16

Disease: focal nonepidermolytic palmoplantar keratoderma
A nonepidermolytic palmoplantar keratoderma characterized by localized areas of hyperkeratosis located mainly on pressure points and sites of recurrent friction.
Identifier: DOID:0111708
Synonyms: early onset tylosis (type B); familial tylosis; FNEPPK; Focal non epidermolytic palmoplantar keratoderma; Focal Palmoplantar Keratoderma; hyperkeratosis of the palms and soles and esophageal papillomas
Parent terms: is a nonepidermolytic palmoplantar keratoderma; is a papilloma
Child terms with annotated genes: focal nonepidermolytic palmoplantar keratoderma 1 (1); focal nonepidermolytic palmoplantar keratoderma 2 (1)
